# gsb-n (gooseberry-neuro)

Organism: Drosophila melanogaster
Source: TFLink, small- and large-scale evidence

Targets (4):
- CenG1A (Centaurin gamma 1A)
- ey (eyeless)
- gsb (gooseberry)
- mRpS23 (mitochondrial ribosomal protein S23)
